Cell type: Endothelial cell, Fetal liver
Species: Mus musculus
Database: CellMarker 2.0
Cell Ontology: CL:0000115
Papers: Comparative analysis of cell lineage differentiation during hepatogenesis in humans and mice at the single-cell transcriptome level. Cell research 2020 (PMID 32690901)
Tissue: Fetal liver
Condition: normal

Marker genes (2):
- Flt4 (FMS-like tyrosine kinase 4): experiment (PMID 32690901)
- Kdr (kinase insert domain protein receptor): experiment (PMID 32690901)
